Organism: Xenopus tropicalis
Source: Alliance of Genome Resources disease annotations
Evidence codes: IEA electronic annotation

Associated genes (1):
- dpf2 (double PHD fingers 2): implicated via orthology, IEA based on DPF2 (Hsa)

Disease: Coffin-Siris syndrome 7
A Coffin-Siris syndrome characterized by global developmental delay with mild to moderate intellectual disability, speech impairment, behavioral abnormalities, poor overall growth, coarse facial features, and hypoplastic fifth toenails that has material basis in heterozygous mutation in the DPF2 gene on chromosome 11q13.1.
Identifier: DOID:0112369
Synonyms: CSS7
Parent terms: is a Coffin-Siris syndrome
